PRDM16 22522345 ChIP-ChIP PALATE MESENCHYMAL Mouse
Mus musculus, Enrichr library ChEA 2022

Study: PMID:22522345
Set type: target genes near binding peaks of a transcription factor in ChIP experiments
Resource: https://maayanlab.cloud/chea3/

Genes (99):
Ahdc1, Fkbp15, Dab2ip, Sorcs1, Add3, Ryr1, Mycbpap, Rab11fip3, Il1rapl2, Psmd14, Ccdc148, Ift80, Asb15, Sf3a3, Dynlrb1, Slc2a9, Cacnb4, Cwc22, Lonrf1, Eif3j1, C1rl, Pccb, Slc30a8, Cep78, Mad1l1,
Dazap2, Camk1d, Glb1l, Ctnnal1, Csnk1g1, Lrrc2, Bcl2l10, Pgm5, Lhpp, Tmed10, Slc25a12, Tpd52l1, Trio, Stambpl1, Nfx1, Asxl1, Mtr, Ccdc6, Upf2, Mctp1, Trappc9, Myb, Fhit, Dnmt3a, Itga9,
Txnrd3, Ube2f, Lrrc7, Robo2, Mbnl2, Creb3l2, Trhde, Fam53b, Ccdc159, Nek11, Slmap, Hsp90b1, Adamtsl1, Npas2, Chn1, Cygb, Aspscr1, Kdr, Syt9, Pdia5, Pigr, Tsc22d1, Tia1, Epc1, Npat,
Nr3c1, Osbpl1a, Khk, Dis3l2, Nucleolin, Mcm10, Acsm1, Ctcf, Spag6, Chit1, Fam53a, Rtel1, Galnt6, Bag1, Ltbp4, Dpp6, Ccdc91, Phc3, Ptar1, Sarnp, Kif15, Adam12, Nalcn, Mapre3
